# ASH1L (ASH1 like histone lysine methyltransferase)

Organism: Homo sapiens
Source: ChEA3 tissue library, heart
Content: genes co-expressed with the factor in samples of this tissue

Co-expressed genes (300):
SPG11, AGO3, ZNF562, TNRC6B, HERC1, REV3L, CEP350, HECTD1, MYO9A, NCOA2, PHC3, BRD10, MYCBP2, UBN2, FGD4, SCAF8, RASAL2, USF3, MKLN1, ARFGEF2, LNPEP, ZNF407, ZNF91, N4BP2L2, TRPM7,
LRRC57, KMT2C, PCNX1, VPS13D, RNF180, ZSCAN30, STK3, GK5, WDFY3, BDP1, SYNE2, AKAP11, AKAP9, C6orf163, LPP, APC, RALGAPA2, KLRD1, MPDZ, ANKRD17, LATS1, UBR2, TMEM212, ZZEF1, AFF1,
GLIPR1L2, ARHGEF12, ZC3H12C, GDAP2, TCEANC2, RAPGEF2, ZBTB25, MBD5, NFIA, ZNF26, MAP3K2, PDE6A, SETX, DYRK1A, UBE4A, BRAF, CHD6, EMSY, KIF1B, GIGYF2, CEP112, NR2C2, ECPAS, SFMBT2, BIRC6,
BLTP1, SPTBN1, KMT2E, OTULIN, SOS1, ZNF426, FNIP1, NPFFR1, DMD, RALGAPA1, UBR5, SMG1P3, NHLRC2, ABCC9, CYB5R5, ZNF283, BMPR2, SECISBP2L, DENND4C, ATAD2B, ARFGEF1, ZNF585B, SIDT1, MTR, RP11-536C10.3,
VPS8, HTN3, ZNF483, ITPR1, ZNF780B, ZNF234, PCM1, SLC60A2, OPHN1, ASB3, DDX60L, RP11-169L17.3, CCDC122, ZBED6, SCAF11, HIPK3, ASXL2, HELB, ZNF81, PURA, SENP7, MRTFB, VCPIP1, RP11-767N6.2, DDX6,
PDE12, TCP11L2, ZBTB20, TUT4, ANKAR, HOOK3, DST, ZNF445, VPS13B, PPP1R9A, PCDHGB8P, INO80D, RP11-454F8.2, RAPGEF6, VWA8, ZNF568, ZNF333, ZNF619, PEAK1, USP8, RP11-709A23.2, CDKL5, CAMSAP2, SMARCA2, AL023806.1,
ZNF527, PCDHB13, MAP3K4, NPHP3, SSH2, ATRX, TMEM213, MDM4, MLH3, AKAP6, ZC3H11D, SLK, ATF7IP, CHD9, ZNF431, STK33, RANBP2, USP45, NF1, ZNF507, ERC1, ZNF546, AHNAK, FRY, ZFYVE26,
KYNU, TBC1D8B, RSPH3, MACF1, SPATA6L, ZFX, NUFIP2, RBMS3, ALS2, FAM135A, AHCTF1, DNHD1, LCLAT1, ZNF493, ZNF236, ICA1L, RBSN, ANK2, TFDP2, RREB1, KIR3DX1, ZNF680, ZFYVE16, OR7D2, ATM,
TRMT10B, CLN5, SMG1, UTRN, TMOD2, ZNF782, C8orf44, PLD1, ARHGAP5, ZDHHC15, ERCC6L2, HIPK1, NOL9, SZT2, KLF12, PCDHGA9, MLANA, ZNF250, RP11-648O15.1, PARP14, PCDHGA6, GNL3L, ADGRB3, NCOA1, ZNF37A,
C3orf70, UBR3, C4BPB, ARMC2, REL, ZNF17, DOP1A, TNRC6A, SOX6, RICTOR, RPL12P20, SOS2, CEP43, PAG1, PTPDC1, USP34, MTMR9, USP25, WNK1, NKTR, ZNF510, ZYG11B, CNKSR3, NBEAL1, POU5F2,
USP24, SPAG9, ZNF559, GVINP1, BMP2KL, ALPK1, ZNF460, SETD2, POLK, SAG, SNX13, KAT6B, RP11-274B21.1, BICRAL, C8orf34, CH17-472G23.4, MAGI1, CFAP54, PLXNC1, CNOT6L, KANSL1, AGO4, LRRTM2, SETDB2, HECW2,
NAPG, TRAPPC8, SMG1P5, PCDHGB3, DDX10P1, ESR1, XIAP, CLK4, CCDC30, PCDHGA5, KATNAL1, NR3C2, ZNF776, UBR1, AC073333.1, MESTP1, AC007256.5, LINC02898, ZNF793, TTC21B, RP11-315D13.1, HNRNPA1P54, RUFY3, AGTPBP1, YWHAQP5
